# piriform aperture stenosis

Organism: Mus musculus
Source: Mouse Genome Informatics, Mammalian Phenotype annotations of single-gene genotypes

abnormal narrowing or constriction of the pear-shaped bony inlet comprising the most anterior and narrowest bony portion of the nasal airway

Genes whose perturbation gives this phenotype (1):
- Cdon (cell adhesion associated, oncogene regulated): Cdon<tm1Rsk>/Cdon<tm1Rsk> PMID:12620190; Cdon<tm2Rsk>/Cdon<tm2Rsk> PMID:12620190

Identifier: MP:0030218
Synonyms: anterior nasal aperture stenosis; narrowed anterior nasal aperture; narrowed piriform aperture; narrowed pyriform aperture; pyriform aperture stenosis
Parent terms: is a abnormal piriform aperture morphology
